Organism: Mus musculus
Source: Gene Ontology annotations
Aspect: molecular function
Evidence codes: IEA electronic annotation; ISO sequence orthology; ISS sequence or structural similarity

Genes annotated directly (2):
- Abcc4 (ATP-binding cassette, sub-family C member 4): enables, ISS; IEA; ISO
- Slc17a9 (solute carrier family 17, member 9): enables, IEA; ISO PMID:18375752

Further genes annotated to more specific terms (4):
Abcc5, Lrrc8a, Slc19a1, Slc46a2

GO term: guanine nucleotide transmembrane transporter activity
Enables the transfer of guanine nucleotides (GMP, GDP, and GTP) from one side of a membrane to the other.
Identifier: GO:0001409
Parent terms: is a purine nucleotide transmembrane transporter activity
Child terms with annotated genes: cyclic-GMP-AMP transmembrane transporter activity (3); ABC-type 3',5'-cyclic GMP transmembrane transporter activity (2)
